# Sleep Bruxism

Organism: Homo sapiens
Source: DisGeNET, all sources
Class: Disease or Syndrome

Score below 0.1, mostly text-mined (7):
- HTR2A (5-hydroxytryptamine receptor 2A)
- DRD2 (dopamine receptor D2)
- DRD3 (dopamine receptor D3)
- DRD5 (dopamine receptor D5)
- PSG5 (pregnancy specific beta-1-glycoprotein 5)
- ACAD8 (acyl-CoA dehydrogenase family member 8)
- REM1 (RRAD and GEM like GTPase 1)

UMLS: C0751771
